S 18616
Homo sapiens, Probes & Drugs

Targets (5):
- ADRA1A (adrenoceptor alpha 1A): biochemical pActivity 6.1
- ADRA1B (adrenoceptor alpha 1B): biochemical pActivity 6.1
- ADRA1D (adrenoceptor alpha 1D): biochemical pActivity 6.1
- ADRA2A (adrenoceptor alpha 2A): biochemical pActivity 8.8
- ADRA2B (adrenoceptor alpha 2B): biochemical pActivity 7.7
